microRNA set: regeneration (GO:0031099)
Species: Mus musculus
Database: miEAA, GO Annotations indirect mature

microRNAs (27):
- mmu-let-7d-5p
- mmu-miR-124-3p
- mmu-miR-136-5p
- mmu-miR-149-5p
- mmu-miR-1948-3p
- mmu-miR-1a-3p
- mmu-miR-205-5p
- mmu-miR-206-3p
- mmu-miR-223-3p
- mmu-miR-24-3p
- mmu-miR-26a-5p
- mmu-miR-301b-3p
- mmu-miR-30a-5p
- mmu-miR-30d-5p
- mmu-miR-30e-5p
- mmu-miR-324-3p
- mmu-miR-344d-3p
- mmu-miR-344e-3p
- mmu-miR-34b-5p
- mmu-miR-381-3p
- mmu-miR-410-3p
- mmu-miR-452-3p
- mmu-miR-452-5p
- mmu-miR-495-3p
- mmu-miR-5101
- mmu-miR-590-3p
- mmu-miR-712-5p
